# GO0048563 post embryonic organ morphogenesis

Organism: Rattus norvegicus
Source: miEAA, miRWalk GO mature

microRNAs (2):
- rno-miR-221-3p
- rno-miR-222-3p
